Gene list: RNASEH1
Species: Homo sapiens
Database: Harmonizome dataset Pathway Commons Protein-Protein Interactions
Description: ribonuclease H1. This gene encodes an endonuclease that specifically degrades the RNA of RNA-DNA hybrids and is necessary for DNA replication and repair. This enzyme is present in both mitochondria and nuclei, which are resulted from translation of a single mRNA with two in-frame initiation start codons. The use of the first start codon produces the mitochondrial isoform and the use of the second start codon produces the nuclear isoform. The production of the mitochondrial isoform is modulated by an upstream open reading frame (uORF) which overlaps the first initiation start codon in human. An alternately spliced transcript variant has been found which encodes a shorter isoform. This gene has three pseudogenes; two of them are at different locations of chromosome 17 and one of them is on chromosome 1q32.2. [provided by RefSeq, Sep 2014] (NCBI Entrez Gene Database, 246243)
Link: http://www.ncbi.nlm.nih.gov/gene/246243
Set type: interacting protein
Association: protein-protein associations from low-throughput or high-throughput protein-protein interaction data
Measurement: association by data aggregation

Genes (364):
A1CF, ACLY, ADAR, ADCY5, AIMP1, AIMP2, ALKBH2, ALKBH5, ALYREF, ANXA2, APOBEC3C, APTX, ARID3A, ARID3B, ASF1A, ASPH, ATF2, ATG3, ATG4B, AUH, BYSL, C19orf53, C1QBP, CALD1, CAMSAP3,
CAPRIN1, CCDC59, CCDC88C, CDH1, CENPV, CIRBP, CMAS, CMYA5, CNBP, COPS7A, CPSF1, CPSF6, CPSF7, CSDE1, CUL1, DARS1, DAZAP1, DBR1, DDB1, DDB2, DDX1, DDX17, DDX18, DDX21, DDX3X,
DDX3Y, DDX5, DDX55, DDX6, DECR2, DHX15, DHX36, DHX9, DIS3, DIS3L2, DLST, DNAJC9, DTYMK, DUS3L, EEF1B2, EEF1E1, EHHADH, EIF4H, ELAVL1, EMG1, EPRS1, ERCC4, ERH, ERI1, EWSR1,
EXOSC4, EXOSC5, EXOSC7, EXOSC9, FASTKD2, FBL, FBXW4, FGFBP1, FOXK1, FUBP1, FUBP3, FUS, G3BP1, G3BP2, GABARAP, GABARAPL1, GEMIN5, GRSF1, GTF2I, H1-0, H1-10, H1-2, H1-4, H1-5, H2BC1,
H4C6, HDLBP, HMGA1, HMGA2, HMGB1, HMGB2, HMGB3, HNRNPA0, HNRNPA1, HNRNPA2B1, HNRNPA3, HNRNPAB, HNRNPC, HNRNPD, HNRNPDL, HNRNPF, HNRNPH1, HNRNPH2, HNRNPH3, HNRNPK, HNRNPL, HNRNPLL, HNRNPM, HNRNPR, HNRNPU,
HNRNPUL1, HP1BP3, HSPA1B, HSPA7, HSPA8, HSPA9, IARS1, IGF2BP1, IGF2BP2, IGF2BP3, ILF2, ILF3, IMPDH2, INTS3, IQCH, KARS1, KHDRBS1, KHSRP, KIFC1, KLF16, KRT4, LDHA, LIG3, LIN28A, LIN28B,
LRPPRC, LRRC59, LSM1, LSM14A, LSM14B, LSM2, LSM3, LSM6, LSM7, LYZ, MAP4, MARCKS, MARK2, MARS1, MATR3, MAZ, METTL17, MFAP2, MGME1, MGMT, MOGS, MORF4L2, MPG, MPO, MRPS18B,
MRPS2, MRPS23, MRPS9, MSH2, MSH3, MSH6, MSI2, MTREX, NAA38, NONO, NOP9, NUCLEOLIN, NUDT21, NXF1, PABPC1, PABPN1, PAGR1, PARP1, PARP2, PATL1, PATZ1, PCBP1, PCBP2, PECR, PEG10,
PES1, PNKP, PNN, POLB, POLDIP3, POLG, POLG2, POLR1C, POLR2E, POLR2H, POLR3A, POLR3B, POLR3C, POLR3D, POLR3E, POLR3F, POLRMT, PRKDC, PSIP1, PSPC1, PTBP1, PTCD1, PUF60, QARS, RAMAC,
RARS1, RBM14, RBM19, RBM22, RBM27, RBM3, RBM39, RBM42, RBMX, RECQL, RFC1, RFC2, RFC3, RFC4, RFC5, RNF20, RNMT, RPA1, RPA2, RPA3, RPL17, RPL19, RPL22, RPL23, RPL23A,
RPL24, RPL26, RPL26L1, RPL27A, RPL31, RPL32, RPL35, RPL36A, RPL37, RPL38, RPL4, RPL8, RPLP0, RPN1, RPS10, RPS11, RPS13, RPS14, RPS15A, RPS17, RPS18, RPS2, RPS23, RPS24, RPS25,
RPS26, RPS28, RPS29, RPS3, RPS3A, RPS4X, RPS4Y1, RPS4Y2, RPS6, RPS7, RPS8, RPS9, RTCB, RTRAF, SERBP1, SF3A1, SF3A2, SFPQ, SHMT2, SLIRP, SLX4, SLX4IP, SMARCA5, SMARCAL1, SND1,
SNRNP200, SNRPA, SNRPD1, SNRPD3, SOX15, SPATS2L, SREK1, SRP14, SRP9, SRSF1, SRSF2, SRSF3, SRSF4, SRSF5, SRSF6, SRSF7, SSB, SSBP1, SSRP1, STAU1, STK4, STRAP, STRBP, SUB1, SYNCRIP,
SYNE1, SYNE2, TAF15, TARDBP, TFAM, THAP11, THRAP3, TIA1, TIAL1, TLN1, TM9SF1, TMEM214, TOP1, TRA2B, TRIM25, TRMT112, TRMT6, TRMT61A, TRMT61B, TSLIG3A, TSLIG3B, TUT4, TXN, U2AF1, U2AF2,
UHRF1, USP10, XRCC1, XRCC5, XRCC6, XRN2, YBX1, YBX3, YTHDF1, YTHDF2, ZC2HC1A, ZC3H15, ZNF346, ZNF787
